# RFX5 (regulatory factor X5)

Organism: Homo sapiens
Source: ChIP-Atlas target genes
Method: ChIP-seq peaks within 5 kb of the transcription start site, averaged over public experiments; at most 1,000 genes are listed

Genes ranked by mean peak score (1000):
PCF11 VCP HLA-DMA SULT2B1 PPP2R5D LTBP4 PTMS YWHAQ TOP2B HAUS5 GATAD2A TPP1 HLA-E HLA-DMB LOC100421372 HSPA14 CDNF HLA-DRB1 TRAPPC6A BLOC1S3 GSG1L2 MXD1 TRIM26 HLA-C MXI1
MYBPC2 ARAP1 COX14 PSMB8 B2M PSMD3 EPS15 TAP1 PSMB9 BTN2A2 MYH14 SOX12 KDM4A DSE PNKP TSPYL4 BTN2A1 MR1 RAP2A HLA-A NASP HLA-F TSPYL2 BTN3A2 HLA-DRA
CHD2 BTN3A1 APOC1 NUMA1 LRTOMT RFX5 LRRC20 DYRK1B TNFAIP8 PRDM10 KRI1 CDKN2D PNRC2 APTX TMEM150B TTC9C HNRNPUL2 BTN3A3 PDXP RAB4B MIA GTF2IRD2B TEKT1 CCNG2 IP6K2
CKS2 TTC8 HLA-B TOB2 CAMTA1 TLN1 MARK3 HLA-DOB SNRPA ACTMAP DIP2A TTC9B CCNP PJA2 CEP120 DHX34 TSPYL1 TSC22D1 XRCC1 PINLYP PARVG HLA-DPB1 HLA-DPA1 HLA-DQB1 TAOK2
ZNF365 ZNF574 WDR81 CCND1 CPLANE2 PDCD4 GTF2IRD2 ZNF672 TNFSF9 SLC2A12 ESCO1 ZFAND4 BRD2 RAD51AP2 LRRC73 MXD4 ZNF429 GART UBB DNAJC1 IFT57 AKAP13 DDB2 UBE2H NXPH4
HLA-DOA PDE4A CTU1 SENP2 TRADD HSF4 FBXL8 IFI27 HLA-DRB5 ACTR1B DNASE1L1 CD74 VPS36 CKAP2 CA13 ARRDC3 ATOSA NDRG4 DDX41 TSPYL5 POLL DPCD TUBA1A HNRNPH2 DDIT4
TOB1 YPEL2 SESN3 DLG4 ACADVL TSPAN10 NPLOC4 CCDC34 ACKR4 BTBD6 BRF1 ATRX FAM107B KLF9 DBN1 ADORA2A CEBPB ZNF791 ZNF490 PIK3R3 TFCP2 MPV17L2 ACTR3C RAB40B HAPLN4
B9D1 GOLGB1 RCL1 DOLPP1 CD72 DENND4A TOR2A GRIK5 ACOT7 VPS53 DDX60L ZNF124 DNAAF9 CCDC13 GOT1 YWHAZ UBC PNRC1 CCND2 NEK10 ASXL1 TTC6 FOXA1 CNOT1 SELENOH
PCDH15 MIB2 SRSF3 NUP42 DPP6 MTMR12 NGDN TANGO2 ARVCF ZMYND8 SUOX SLC39A10 FCHO1 CFAP251 EML6 TYK2 THADA ILF2 NIBAN2 RHOD TMEM231 ZNF721 PIGG POLD2 MARCHF9
CDK4 IQCH AAGAB POU3F2 N4BP2 NXNL2 KDM6B RBM23 SNX12 GOLPH3L TXNRD2 COMT SLC51B HLA-DQA1 RFX7 PRKCZ CEP164 SERTAD1 GMFB PTPN4 ENTPD1 SBF2 MMP24OS MMP24-AS1-EDEM2 SLC30A5
RBM15 GMNC RBM42 JUNB OTUD5 RPS6KA5 DGLUCY PITX3 GBF1 IDI1 ZNF704 FAM47E-STBD1 FAM47E SYBU CIC COPZ1 ME3 KMT5B COMMD7 ARMC1 SMARCD2 ZCCHC17 SNRNP40 SHC3 ARSG
RNF103-CHMP3 RMND5A CCDC9B INTS12 GSTCD DNASE2 CCDC200 SPO11 RHOQ PSME2 EMC9 ATP6V1E2 FXYD7 IP6K3 SLC16A6 MAP7D3 RUVBL1 RHOV ASF1B PPCDC SKA2 PRR11 ENSA MTRNR2L2 MSH3
DHFR SLC37A1 RSPH1 TICRR EBAG9 SYVN1 PPM1D ANTXRL CCNB1 PIK3IP1 SEPTIN9 PPP2R5C WIPF2 CMBL CCNJL CSNK1D AP1S2 HMGCR MOSPD3 ATP5MC1 CDC14B ANGPTL7 SOX4 EMC2 EIF2AK3
CRELD1 FAM111A UCP2 OLFML2A SCYL3 DDX3X PIK3R2 TAP2 ZNF865 DUSP28 ANKMY1 GADD45G DUSP3 CFAP97D1 HYDIN HSPH1 ATP6V0A1 MAPRE3 INPP5J ASB9 H1-10 TBCCD1 DNAJB11 KCTD9 CDCA2
MAP3K14 AGAP2 SINHCAF MTRNR2L8 AMD1 SRF QTRT2 CCDC191 HAGH FAHD1 PEX6 UBTD2 NUDT2 KIF24 PAIP2B NEURL3 RNF187 LIN52 ALDH6A1 MVD JOSD1 GTPBP1 RPS29 UBP1 MTHFD2
TMEM183A UBR3 RLF TP53INP1 MRPS30 ZNF70 VPREB3 PMS2 AIMP2 TSPAN31 MBNL2 HSP90B1 GPR150 PI4K2A LRR1 GSDMA ID2 EML1 NDUFV3 DGKA HIBADH WBP1 INO80B DAPK1 TCTN3
CALU ZNF212 CELSR3 STOML2 TDRD1 CCDC186 SHOC2 BBIP1 DNM2 PES1 NCALD NCKAP5L PER1 SLC25A38 FASN SETD3 CCNK AASS LENG1 MTRNR2L1 FAR1 METTL13 C20orf202 CAPSL MB
PGAP2 KANSL3 FER1L5 SLC25A36 PDCL SS18L2 MSX2 KPNB1 IL1RN H4C1 DAD1 DDT TBX4 TFDP2 MORF4L2 ANKRD2 DUSP6 ATP5MC2 OS9 TUT1 SPATA7 PRUNE1 MINDY1 TOM1L2 DRC3
GSK3B DNAH6 MEIOC SLC43A2 RAB40C DUX4 PPP6R1 FRG2C SF1 VPS26C PLK4 PHYHIP PYM1 PHOSPHO2 CFAP210 RGPD2 RGPD1 E2F6 PIP4P1 KCNAB2 ASB1 ZNF253 RPL14 OSTF1 NMRK1
GNA12 HLA-DQB2 HMGN3 PER2 NRL DCAF11 PRPSAP2 ST6GALNAC1 TCAIM SDF2L1 SEC23B TELO2 PTX4 TMEM53 ARMH1 RNF31 SACM1L LTO1 HSD17B7 OAS2 DOHH BBS12 HMGB1 TSEN34 MBOAT7
PIN1 COMMD1 SPATA2L ZSWIM1 CMKLR2 RNF44 CDHR2 PPP6R3 GPR3 TENT5B REV3L LRCH4 FBXO24 RHOB TULP3 PSMD5 DHODH PSMA5 CNOT3 DLD MINK1 SLC35D3 MTMR4 MTPAP IARS2
BPNT1 H3C1 H1-1 DDTL PLEKHH3 CCR10 TREM1 TMEM218 TADA2B CFAP184 TEX11 TIMM17B PQBP1 SMG7 CKMT1A SOD2 ACAT2 HNRNPL PLCXD2 SLC35G2 NUP62CL DNAAF6 IGF2R FBXW7 MAP9
VCF2 SYTL3 NPAS4 C15orf61 SRGAP2 RUMY1 PKM SNAI1 KMT5C LARP4B IMMP1L ELP4 COQ10A INO80C PPIP5K1 CKMT1B BCL2L10 EVI5L ZNF503 DYRK2 PPP3R1 EHD4 MYO1E UNK H3-3B
ZSCAN31 MED25 FUZ NF2 CBX5 UBXN11 TDRKH UMAD1 TARBP2 MAP3K12 DYNLT1 SHBG FXR2 DPP7 TPST1 BTG1 SPRYD3 COPS3 CAMK2B CYCS RAB39B PEF1 ZNF473 VRK3 HNRNPA3
ARL15 DYNLT4 BTBD19 CEP131 ZNF8 PTPDC1 SIPA1L1 TPP2 OXNAD1 DPH3 KAT6A OPN3 CHML NUP214 RHEB ZC3H7A TMX4 RALA SPAG9 CREB3L2 STAP2 MPND ATP1A1 P4HB HAPSTR1
ZNF862 ZNF609 DHX8 USHBP1 BABAM1 TESK1 DDX10 DNAJB1 PPM1E XBP1 NEMP1 RNF7 CDK19 SLC11A2 FRG2 HNRNPA1 ZFAND6 ELOVL5 RNF181 INTS10 MRPL35 IMMT PCDHGC5 PCDHGC4 HOMEZ
DNAI3 ATG9A ANKZF1 CBX6 UBE2N SHMT1 MED31 C17orf100 SPG11 SELENOS CABIN1 AKR1E2 TEX10 PPWD1 CENPK TMPRSS9 NPAS1 GTF2I FBXO34 ZBTB37 SMC1A RIBC1 USP2 WHAMM FSD2
SELENOK GET3 GATD3B GATD3 PRMT5 RNF41 NABP2 ZNF20 POLR1H SIK3 CAT PICALM XRRA1 SPCS2 DCAF5 HSPA5 PNPO HMGCS1 EML2 GNE AGFG2 UBN1 GLYR1 WWOX USP6NL
WDR90 SF3B5 RUMY3 MANBAL IQSEC1 MAGT1 COX7B ARNT AZIN1 ADGRB3 MAP2K1 SUCO THNSL1 PUM1 SNX29 RAP2B TMEM138 CYB561A3 TTC16 PTRH1 CHRDL2 TBC1D10B MYL11 PRCD CYGB
NPC2 ISCA2 FKBPL ATF6B USP1 SLC2A8 NICN1 ZER1 RPLP0 ATP1A3 ZNF714 AP2B1 CHAC1 UBALD2 AMN1 BMAL1 MTRNR2L9 FOSB RCAN1 FAM76A HIGD1A ACKR2 ABAT MTURN PPP1R3F
FOXP3 FDFT1 USP30 RPL13 ZNF189 MRPL50 PAN2 IL23A TMEM201 KRT19 SPRING1 RNFT2 SYT7 SLC25A25 PIM2 ZNF692 CDC37 GLIPR1L1 CAPS2 ARRDC4 VMP1 PTRH2 SNRPD2 QPCTL RABL3
GTF2E1 TEDC1 NUP133 CRIP1 ARID4A FAM117A TSPO DUSP10 ATP2B1 BRIP1 TNPO3 SSBP1 RPUSD2 CCDC32 MLF1 RAB6A PITPNM1 GMPPB AMIGO3 UBAP1 H1-5 TAF4B TYSND1 RNF139 PARD6B
SLC33A1 CENPA HNRNPUL1 SIRAL2 EMSY SYNGAP1 CUTA ZNF526 DEDD2 SLC30A1 RETREG1 RPL9 LIAS MYL6 INTS3 DCT PTPN6 C12orf57 AHCYL1 SNX22 TCERG1 PICK1 GALK2 COPS2 REC8
PNMA1 NHP2 GTPBP6 CNPY3 NCK1 COQ7 RTN4RL1 PEX16 LARGE2 ZBTB5 FSIP1 PRADC1 CCT7 SRGAP2B RUMY4 UBA52 KLF5 CWC25 TMEM101 BCAT2 CFAP36 UBE2Z TRAM1 WDR89 TMPO
PGP BRICD5 FLYWCH2 SDCBP2 TOMM40 ZNF687 TPD52L2 ABHD16B CRKL INSIG1 CDC23 RBM18 MRRF SRGAP2C RUMY2 RNF5 OGDH VCF1 MTNAP1 AGPAT1 ZFYVE21 XRCC3 FAM131A DOCK7 AKAP8
CDH10 RHBDD2 NINJ1 SPAG7 TREX1 TRMT1L SWT1 SAXO1 RRAGA ZNF138 UBE2T PTGES2 MVK CRIP2 COQ10B LOC112694756 LSR TMEM69 TBCB SPHK2 POLR2I OVOL3 GPBP1L1 MZT1 BORA
MAP3K3 RBM48 PEX1 EMILIN2 IL3RA ZNF213 SLBP CHLSN ZNF165 NFKB2 HMG20B GOLGA5 RPL18 ATP10D CCDC126 PLCXD1 FAM227B DTWD1 ZNF107 HSD17B12 STPG2 SCML1 TMBIM6 NME1-NME2 NME1
DRC9 PUM3 TMEM108 NRDC SACK1E RBBP5 CALM2 MIS12 FAM8A1 DERL2 IFT56 SIN3A ZBTB21 GINS4 RPL35A THAP9 SEC31A CTH NUF2 NKX2-1 SLC35B1 SIVA1 AASDH F11R TNFAIP1
IFT20 TM2D2 ADAM9 HMBS SFPQ E2F3 GIPC1 KIFC1 OXSR1 WFDC3 DNTTIP1 PPM1B GBA1 RUBCN C7orf57 ESYT2 FLNA EMD PSAT1 DPF3 RPL13A APOOL PWWP2A COPS4 TUBB3
SOCS7 MSMO1 PCNA PAK3 SFRP1 RNF214 PCSK7 MAP3K6 ZNF593 C1orf232 NR1H2 SIRT4 POLG MON1B TMEM97 HMGB2 ARL6IP1 PTPN13 PSMB5 NOC4L IWS1 DDX51 AHI1 OSBP EIF3F
